microRNA set: DAPK1-calmodulin complex (GO:1990722)
Species: Mus musculus
Database: miEAA, GO Annotations indirect mature

microRNAs (8):
mmu-miR-129-5p, mmu-miR-5116, mmu-miR-342-3p, mmu-miR-760-5p, mmu-miR-340-5p, mmu-miR-465a-5p, mmu-miR-465c-5p, mmu-miR-465b-5p
